microRNA set: meiotic mismatch repair (GO:0000710)
Species: Homo sapiens
Database: miEAA, GO Annotations indirect mature

microRNAs (61):
hsa-let-7a-3p hsa-let-7b-3p hsa-let-7f-1-3p hsa-let-7f-2-3p hsa-miR-1-3p hsa-miR-106b-5p hsa-miR-1185-1-3p hsa-miR-1185-2-3p hsa-miR-1231 hsa-miR-1250-3p hsa-miR-142-5p hsa-miR-153-5p hsa-miR-155-5p hsa-miR-192-5p hsa-miR-193b-3p hsa-miR-196b-5p hsa-miR-21-5p hsa-miR-215-5p hsa-miR-23b-3p hsa-miR-26a-5p hsa-miR-300 hsa-miR-3179 hsa-miR-324-3p hsa-miR-324-5p hsa-miR-33a-3p
hsa-miR-381-3p hsa-miR-383-5p hsa-miR-409-3p hsa-miR-4288 hsa-miR-4318 hsa-miR-4427 hsa-miR-4475 hsa-miR-4635 hsa-miR-4666a-3p hsa-miR-4680-3p hsa-miR-4693-5p hsa-miR-4753-3p hsa-miR-4768-5p hsa-miR-4789-5p hsa-miR-484 hsa-miR-5187-3p hsa-miR-548at-5p hsa-miR-548u hsa-miR-5590-3p hsa-miR-561-3p hsa-miR-5694 hsa-miR-6126 hsa-miR-615-3p hsa-miR-632 hsa-miR-6755-3p
hsa-miR-6809-3p hsa-miR-6833-3p hsa-miR-6864-5p hsa-miR-7111-3p hsa-miR-7161-5p hsa-miR-7515 hsa-miR-7849-3p hsa-miR-8087 hsa-miR-877-3p hsa-miR-892a hsa-miR-98-3p
